Organism: Mus musculus
Source: Gene Ontology annotations
Aspect: biological process
Evidence codes: IBA biological aspect of ancestor; IEA electronic annotation; IMP mutant phenotype; ISO sequence orthology

Genes annotated directly (2):
- Add1 (adducin 1): involved in, IMP PMID:25978380; IBA; ISO
- Ptpn23 (protein tyrosine phosphatase, non-receptor type 23): involved in, IEA; ISO

GO term: positive regulation of adherens junction organization
Any process that activates or increases the frequency, rate or extent of adherens junction organization.
Identifier: GO:1903393
Synonyms: positive regulation of adherens junction assembly and maintenance; positive regulation of adherens junction organisation; up regulation of adherens junction assembly and maintenance; up regulation of adherens junction organisation; up regulation of adherens junction organization; up-regulation of adherens junction assembly and maintenance
Parent terms: is a positive regulation of cellular component organization; is a regulation of adherens junction organization
Regulates: positively regulates adherens junction organization
